Organism: Rattus norvegicus
Source: Rat Genome Database disease ontology annotations
Further genes annotated only to more specific terms: 11824
Evidence codes: ISO sequence orthology

Genes annotated directly (8):
- Runx3 (RUNX family transcription factor 3): ISO PMID:15471559
- Slco1b2 (solute carrier organic anion transporter family member 1B2): severity, ISO PMID:25611302
- Msh3 (mutS homolog 3): ISO PMID:9401011
- Msh6 (mutS homolog 6): ISO PMID:9401011
- Apc (APC regulator of WNT signaling pathway): ISO PMID:9369932
- Cyp1a1 (cytochrome P450, family 1, subfamily a, polypeptide 1): ISO PMID:19168589
- Ghsr (growth hormone secretagogue receptor): ISO from CTD PMID:18064392
- Tyms (thymidylate synthetase): ISO from CTD PMID:18281538

Disease: Digestive System Neoplasms
Tumors or cancer of the DIGESTIVE SYSTEM.
Identifier: DOID:9004351
Synonyms: Digestive System Neoplasm
Parent terms: is a gastrointestinal system disease; is a Neoplasms by Site
Child terms with annotated genes: Peritoneal Neoplasms (19); Pancreatic Neoplasms (2257); Gastrointestinal Neoplasms (11563)
